GO term: phospholipase C-activating G protein-coupled receptor signaling pathway
Species: Sus scrofa
Database: Gene Ontology annotations
Description: A G protein-coupled receptor signaling pathway in which the signal is transmitted via the activation of phospholipase C (PLC) and a subsequent increase in the intracellular concentration of inositol trisphosphate (IP3) and diacylglycerol (DAG). IP3 regulates the opening of calcium channels in intracellular calcium store, leading to the release of calcium into the cytosol. Calcium and DAG activate protein kinase C (PKC), which in turn activates downstream effectors.
Identifier: GO:0007200
Synonyms: G protein signaling, coupled to IP3 second messenger (phospholipase C activating); G protein signalling, coupled to IP3 second messenger (phospholipase C activating); G-protein coupled receptor signaling pathway coupled to IP3 second messenger; G-protein signaling, coupled to IP3 second messenger (phospholipase C activating); G-protein signalling, coupled to IP3 second messenger (phospholipase C activating); phospholipase C-activating G-protein coupled receptor signaling pathway
Parent terms: is a G protein-coupled receptor signaling pathway
Child terms with annotated genes: phospholipase C-activating G protein-coupled glutamate receptor signaling pathway (2); phospholipase C-activating G protein-coupled acetylcholine receptor signaling pathway (2); phospholipase C-activating serotonin receptor signaling pathway (6); phospholipase C-activating tachykinin receptor signaling pathway (4); phospholipase C-activating dopamine receptor signaling pathway (4); phospholipase C-activating adrenergic receptor signaling pathway (1); phospholipase C-activating angiotensin-activated signaling pathway (2)
Aspect: biological process
Evidence codes: IBA biological aspect of ancestor; IEA electronic annotation; ISS sequence or structural similarity

Genes annotated directly (4):
- F2R (coagulation factor II thrombin receptor): involved in, ISS; IBA; IEA
- OXTR (oxytocin receptor): involved in, IEA; ISS
- P2RY1 (purinergic receptor P2Y1): involved in, IEA; IBA
- VEGFA (vascular endothelial growth factor A): involved in, IEA; ISS

Genes annotated directly: involved in, IEA (45):
ADGRG2, AGTR1, AVPR1B, CX3CR1, DGKA, DGKB, DGKD, DGKE, DGKG, DGKH, DGKI, DGKK, DGKQ, DGKZ, GALR2, GNA11, GNAQ, GNG13, GPR157, GPR4, GPR55, GPR68, GPR83, GRID1, GRM1,
HCRTR1, HTR2C, MC1R, MCHR1, MCHR2, NPS, NPSR1, OPRL1, ORAI1, P2RY2, PLCB2, PLCB3, PLCD1, PLCE1, PLCH2, PRKCG, PTAFR, PTH1R, RASGRP4, WNT5A

Genes annotated directly: involved in, IBA (12):
- ADRA1D (adrenoceptor alpha 1D)
- C5AR1 (complement C5a receptor 1)
- C5AR2 (complement C5a receptor 2)
- CMKLR1 (chemerin chemokine-like receptor 1)
- GPR139 (G protein-coupled receptor 139)
- ITPR3 (inositol 1,4,5-trisphosphate receptor type 3)
- LOC100738769 (thyrotropin-releasing hormone receptor-like)
- PRKD1 (protein kinase D1)
- PRKD2 (protein kinase D2)
- PRKD3 (protein kinase D3)
- PTGDR2 (prostaglandin D2 receptor 2)
- TRHR (thyrotropin releasing hormone receptor)

Genes annotated directly: involved in, IBA; IEA (6):
ADRA1A, LHCGR, TGM2, NMUR2, ADRA1B, ITPR1

Genes annotated directly: involved in, ISS (5):
ESR1, PIK3CG, OPRM1, CASR, OPRD1

Further genes annotated to more specific terms (12):
ADRA2A DRD1 DRD4 GNA15 GRM5 HTR1B HTR2A HTR2B MAS1 TAC3 TACR1 TACR3
